Organism: Homo sapiens
Source: miEAA, miRTarBase mature

microRNAs (206):
hsa-let-7b-5p hsa-miR-1-3p hsa-miR-106a-3p hsa-miR-106a-5p hsa-miR-106b-5p hsa-miR-1183 hsa-miR-1200 hsa-miR-1229-3p hsa-miR-124-3p hsa-miR-1249-5p hsa-miR-1253 hsa-miR-128-3p hsa-miR-1295b-5p hsa-miR-1304-3p hsa-miR-1307-3p hsa-miR-1321 hsa-miR-135a-5p hsa-miR-135b-5p hsa-miR-140-5p hsa-miR-141-3p hsa-miR-1468-3p hsa-miR-149-3p hsa-miR-154-5p hsa-miR-17-5p hsa-miR-181a-5p
hsa-miR-181b-5p hsa-miR-181c-5p hsa-miR-1825 hsa-miR-183-5p hsa-miR-185-5p hsa-miR-1912-3p hsa-miR-1915-3p hsa-miR-196a-5p hsa-miR-196b-5p hsa-miR-199a-5p hsa-miR-199b-5p hsa-miR-200a-3p hsa-miR-200b-3p hsa-miR-200c-3p hsa-miR-203a-3p hsa-miR-2054 hsa-miR-20a-5p hsa-miR-20b-5p hsa-miR-2115-3p hsa-miR-24-3p hsa-miR-25-3p hsa-miR-302a-3p hsa-miR-302b-3p hsa-miR-302b-5p hsa-miR-302c-3p
hsa-miR-302d-3p hsa-miR-302d-5p hsa-miR-302e hsa-miR-3074-5p hsa-miR-3150b-3p hsa-miR-3173-3p hsa-miR-3175 hsa-miR-3180-5p hsa-miR-3185 hsa-miR-3189-5p hsa-miR-32-5p hsa-miR-331-5p hsa-miR-338-3p hsa-miR-3609 hsa-miR-3620-3p hsa-miR-363-3p hsa-miR-367-3p hsa-miR-372-3p hsa-miR-373-3p hsa-miR-375-3p hsa-miR-378a-5p hsa-miR-383-3p hsa-miR-383-5p hsa-miR-3927-3p hsa-miR-425-3p
hsa-miR-4273 hsa-miR-4284 hsa-miR-429 hsa-miR-4293 hsa-miR-4306 hsa-miR-4323 hsa-miR-4324 hsa-miR-4325 hsa-miR-4434 hsa-miR-4510 hsa-miR-4516 hsa-miR-4520-2-3p hsa-miR-4520-3p hsa-miR-4529-3p hsa-miR-4530 hsa-miR-4531 hsa-miR-4638-5p hsa-miR-4644 hsa-miR-4684-3p hsa-miR-4698 hsa-miR-4699-5p hsa-miR-4716-3p hsa-miR-4720-3p hsa-miR-4723-5p hsa-miR-4726-3p
hsa-miR-4728-5p hsa-miR-4739 hsa-miR-4756-5p hsa-miR-4772-3p hsa-miR-4772-5p hsa-miR-4784 hsa-miR-4794 hsa-miR-4796-3p hsa-miR-4800-3p hsa-miR-4802-3p hsa-miR-5001-3p hsa-miR-519a-3p hsa-miR-519b-3p hsa-miR-519c-3p hsa-miR-519d-3p hsa-miR-520a-3p hsa-miR-520b-3p hsa-miR-520c-3p hsa-miR-520d-3p hsa-miR-520e-3p hsa-miR-526b-3p hsa-miR-526b-5p hsa-miR-544b hsa-miR-548ah-5p hsa-miR-548aj-5p
hsa-miR-548ao-5p hsa-miR-548aw hsa-miR-548ax hsa-miR-548f-5p hsa-miR-548g-5p hsa-miR-548x-5p hsa-miR-5589-3p hsa-miR-564 hsa-miR-568 hsa-miR-5693 hsa-miR-5698 hsa-miR-5701 hsa-miR-5703 hsa-miR-603 hsa-miR-6076 hsa-miR-6077 hsa-miR-6127 hsa-miR-6129 hsa-miR-6130 hsa-miR-6133 hsa-miR-6509-5p hsa-miR-6511a-3p hsa-miR-6511b-3p hsa-miR-6512-3p hsa-miR-664a-5p
hsa-miR-6720-5p hsa-miR-6731-5p hsa-miR-6739-3p hsa-miR-6741-3p hsa-miR-6746-5p hsa-miR-6757-3p hsa-miR-6758-5p hsa-miR-6760-5p hsa-miR-6761-5p hsa-miR-6764-5p hsa-miR-6770-5p hsa-miR-6771-5p hsa-miR-6778-3p hsa-miR-6784-3p hsa-miR-6785-5p hsa-miR-6791-3p hsa-miR-6794-5p hsa-miR-6797-3p hsa-miR-6797-5p hsa-miR-6829-3p hsa-miR-6831-5p hsa-miR-6836-3p hsa-miR-6840-3p hsa-miR-6849-3p hsa-miR-6856-5p
hsa-miR-6862-3p hsa-miR-6865-3p hsa-miR-6870-5p hsa-miR-6873-5p hsa-miR-6883-5p hsa-miR-6890-3p hsa-miR-6891-5p hsa-miR-7-5p hsa-miR-7111-5p hsa-miR-7152-5p hsa-miR-7156-5p hsa-miR-744-3p hsa-miR-765 hsa-miR-7703 hsa-miR-7850-5p hsa-miR-7977 hsa-miR-8063 hsa-miR-8085 hsa-miR-8485 hsa-miR-889-5p hsa-miR-891a-3p hsa-miR-891a-5p hsa-miR-891b hsa-miR-892b hsa-miR-92a-3p
hsa-miR-92b-3p hsa-miR-93-5p hsa-miR-942-3p hsa-miR-943 hsa-miR-944 hsa-miR-98-5p

microRNA set: GATA6
